Organism: Saccharomyces cerevisiae S288C
Source: Saccharomyces Genome Database phenotype annotations

Genes whose perturbation gives this phenotype (28):
- IZH3 (Izh3p): overexpression, classical genetics, increased sensitivity to nystatin in the overexpressor compared to wt PMID:22009226
- NPC2 (sterol transporter): null, classical genetics PMID:16278452
- SIP3 (Sip3p): null, classical genetics PMID:26001273
- IZH2 (PAQR-type receptor): overexpression, classical genetics, increased sensitivity to nystatin in the overexpressor compared to wt PMID:22009226
- CCR4 (CCR4-NOT core exoribonuclease subunit CCR4): null, classical genetics PMID:12395202
- CDC73 (Cdc73p): null, classical genetics PMID:12395202
- RPB9 (DNA-directed RNA polymerase II core subunit RPB9): null, classical genetics PMID:12395202
- SPF1 (ion-transporting P-type ATPase SPF1): null, classical genetics PMID:30785834
- HPR1 (Hpr1p): null, classical genetics PMID:12395202
- MRX18 (17-beta-hydroxysteroid dehydrogenase-like protein): null, classical genetics PMID:31758572
- PSP1 (Psp1p): null, classical genetics PMID:31758572
- YHR020W (proline--tRNA ligase): conditional, classical genetics, elevated temperature (34°C) PMID:31758572
- OPY1 (Opy1p): null, classical genetics PMID:31758572
- TPO1 (polyamine transporter TPO1): null, classical genetics PMID:11342098
- SET5 (S-adenosylmethionine-dependent methyltransferase): null, classical genetics PMID:31758572
- RRI1 (COP9 signalosome catalytic subunit RRI1): null, classical genetics PMID:27028668
- CTR9 (Ctr9p): null, classical genetics PMID:12395202
- YGL159W (uncharacterized protein): null, classical genetics PMID:31758572
- CBF5 (pseudouridine synthase CBF5): reduction of function, phenotype assays PMID:40173234
- YKR018C (uncharacterized protein): null, classical genetics PMID:31758572
- YSP2 (Ysp2p): null, classical genetics PMID:26001273; null, classical genetics PMID:31758572
- PAF1 (Paf1p): null, classical genetics PMID:12395202
- PDR16 (phosphatidylinositol transporter): null, classical genetics PMID:9890948
- ARV1 (sterol homeostasis protein ARV1): null, classical genetics PMID:11063737; null, classical genetics PMID:23668914
- LAM4 (Lam4p): null, classical genetics PMID:29927351
- MCD4 (mannose-ethanolamine phosphotransferase MCD4): null, classical genetics PMID:16233801
- RTF1 (RNA polymerase-associated protein): null, classical genetics PMID:12395202
- LAM1 (Lam1p): null, classical genetics PMID:26001273

Phenotype: resistance to chemicals: decreased (nystatin)
Parent terms: is a resistance to chemicals: decreased
